Organism: Homo sapiens
Source: miEAA, miRPathDB GO Biological process mature

microRNAs (36):
- hsa-miR-34a-5p
- hsa-miR-196b-5p
- hsa-miR-223-3p
- hsa-miR-200c-3p
- hsa-miR-29c-3p
- hsa-miR-3617-3p
- hsa-miR-128-3p
- hsa-miR-582-5p
- hsa-miR-34a-3p
- hsa-miR-29b-3p
- hsa-miR-152-3p
- hsa-miR-206
- hsa-miR-4761-3p
- hsa-miR-106b-5p
- hsa-miR-125b-1-3p
- hsa-miR-101-3p
- hsa-miR-29a-3p
- hsa-miR-138-5p
- hsa-miR-133a-3p
- hsa-miR-23a-3p
- hsa-miR-181b-5p
- hsa-miR-200a-3p
- hsa-miR-4720-3p
- hsa-miR-182-5p
- hsa-miR-208b-3p
- hsa-miR-218-5p
- hsa-miR-181a-5p
- hsa-miR-17-5p
- hsa-miR-96-5p
- hsa-miR-451a
- hsa-miR-153-3p
- hsa-miR-27a-3p
- hsa-miR-208a-3p
- hsa-miR-4804-3p
- hsa-miR-26b-5p
- hsa-miR-494-3p

microRNA set: cellular response to extracellular stimulus
